peroxisome biogenesis disorder 5A
Danio rerio, Alliance of Genome Resources disease annotations

A Zellweger syndrome that has material basis in homozygous mutation in the PEX2 gene on chromosome 8q21.

Identifier: DOID:0080480
Synonyms: PBD5A; Peroxisome Biogenesis Disorder 5A (Zellweger)
Parent terms: is a peroxisomal biogenesis disorder; is a Zellweger syndrome
Evidence codes: IEA electronic annotation

Associated genes (1):
- pex2 (peroxisomal biogenesis factor 2): implicated via orthology, IEA based on PEX2 (Hsa), Pex2 (Dme)
